Organism: Mus musculus
Source: miEAA, GO Annotations indirect mature

microRNAs (31):
- mmu-miR-590-3p
- mmu-miR-466i-3p
- mmu-miR-1192
- mmu-miR-362-3p
- mmu-miR-669c-3p
- mmu-miR-466o-3p
- mmu-miR-495-3p
- mmu-miR-802-5p
- mmu-miR-466b-3p
- mmu-miR-1b-5p
- mmu-miR-467g
- mmu-miR-194-5p
- mmu-miR-298-5p
- mmu-miR-7078-3p
- mmu-miR-466c-3p
- mmu-miR-654-5p
- mmu-miR-297b-3p
- mmu-miR-466d-3p
- mmu-miR-466e-3p
- mmu-miR-329-3p
- mmu-miR-129-5p
- mmu-miR-466l-3p
- mmu-miR-503-5p
- mmu-miR-466f-3p
- mmu-miR-466q
- mmu-miR-17-5p
- mmu-miR-466m-3p
- mmu-miR-466a-3p
- mmu-miR-5108
- mmu-miR-466p-3p
- mmu-miR-467f

microRNA set: piRNA processing (GO:0034587)
